Organism: Homo sapiens
Source: Probes & Drugs

Targets (5):
- LMNA (lamin A/C): biochemical pActivity 5.4
- HPGD (15-hydroxyprostaglandin dehydrogenase): biochemical pActivity 4.75
- ESR1 (estrogen receptor 1): biochemical pActivity 5.04
- STAT3 (signal transducer and activator of transcription 3): cellular pActivity 5.28
- IMPA1 (inositol monophosphatase 1): biochemical pActivity 4.5

Compound: β-Zearalenol
